Organism: Mus musculus (genes given as human orthologs)
Source: Harmonizome dataset MPO Gene-Phenotype Associations
Set type: phenotype
Association: gene-phenotype associations from phenotyping studies of knockout mice
Measurement: association by various assays depending on phenotype

Genes (1):
- TRAF6 (TNF receptor associated factor 6)

Gene list: abnormal meibomian gland development
aberrant formation or incomplete differentiation of the sebaceous glands located at the rim of the eyelids inside the tarsal plate and responsible for the supply of meibum, an oily substance that prevents evaporation of the eye's tear film; in mice, meibomian gland development is initiated around E18.5 with the formation of an epithelial placode and mesenchymal condensation, similar to that observed in hair follicle development; invagination of the epithelium into the developing mesenchyme then continues from birth to about P3 with initial branching of the epithelial cord detected at P5; by P8 the developing meibomian gland shows extensive ductal branching and the formation of distinct acini with mature meibomian glands present by P15 or eyelid opening (Mammalian Phenotype Ontology, MP_0013385)
Link: http://www.informatics.jax.org/searches/Phat.cgi?id=MP:0013385
